TFDP1 (Homo sapiens): relations recorded in MSigDB transcription factor motif sets

TFDP1 controls expression of ABCF2; ACBD6; ACIN1; ACO2; ADAMTS2; ADAMTS9; ADGRB1; ADGRB2; ADGRL2; ADIPOR1; ADO; AGFG2; AGO1; AK2; AK3; AKR7L; ALDH6A1; ANKHD1; ANKHD1-EIF4EBP3; ANP32E; AP1S1; AP1S2; AP4M1; APH1A; APPL1.
TFDP1 controls expression of ARHGAP11A; ARHGAP12; ARHGAP36; ARHGAP6; ARHGEF10L; ARID4A; ASXL2; ATAD2; ATAD5; ATE1; ATF5; ATP1B1; ATP5MC2; ATPAF1; ATRX; ATXN7L2; B4GALT2; BARHL1; BCOR; BMI1; BMP7; BRME1; BRMS1L; BRPF1; BTBD10.
TFDP1 controls expression of C14orf119; C1orf21; C1orf43; CACNA1G; CAND1; CAP1; CAPZA1; CARD16; CASP2; CASP8AP2; CBX3; CBX5 [PMID 12909625]; CCDC6; CCN1; CCNT1; CCNT2; CDC14A; CDC20B; CDC25A [PMID 7623816, 8700224, 10373518, 10454584, 17531812, 23240008]; CDC42; CDC45 [PMID 10692433]; CDC5L; CDC6 [PMID 9520412, 9774682, 9778043, 11719808, 12411495, 14633988 and 2 more]; CDC73; CDCA7.
TFDP1 controls expression of CDK1 [PMID 7623816, 7929342, 9192872, 10766737, 11959842, 15510213]; CDKN1A [PMID 9191053, 10030670]; CDT1 [PMID 14990995]; CELSR2; CHGB; CITED2; CLPTM1; CLSPN; CLSTN1; CLTA; CMPK1; CNBP; CNOT9; CNPY2; CNTN2; COL13A1; COMMD3; COP1; CORT; CPSF7; CSDE1; CSGALNACT2; CSRNP1; CSRP1; CSRP3.
TFDP1 controls expression of CTCF; CTDSP1; CTDSPL2; CTNNBIP1; CTNND2; DAB1; DAP3; DAXX; DCK; DCLRE1A; DCTPP1; DDAH1; DDB2; DDX17; DDX50; DHCR24; DHX40; DIO3; DLEU1; DLEU2; DLG3; DLL4; DLST; DMD; DMRT1.
TFDP1 controls expression of DNAJB12; DNAJC11; DNAJC5G; DNAJC9; DNMT1; DOLK; DPYSL2; DR1; DTL; DUSP6; DUSP7; E2F1 [PMID 7958836, 7958837, 9192872, 9689056, 9724731, 10766737 and 11 more]; E2F3; E2F7; E2F8; EED [PMID 14532106]; EFNA3; EFNA5; EGR3; EHBP1; EIF1AX; EIF2B3; EIF3K; EIF4A1; EIF5A.
TFDP1 controls expression of ELAVL2; EMSY; EPHB1; EPHB2; ERBIN; ERF; ERG; ETV4; EVA1B; EZH2 [PMID 14532106]; FAM120C; FAM13C; FAM216A; FAM219A; FAM43B; FAM76A; FANCC; FANCD2; FANCG; FANCL; FBXL20; FBXO2; FBXO44; FBXO5 [PMID 11988738]; FBXO9.
TFDP1 controls expression of FHOD1; FIZ1; FKBP5; FLI1; FMO4; FOXD3; GABRB3; GAPDH; GATA1; GATA3; GEN1; GFI1; GINS3; GLRA3; GMNN; GNB1; GNG4; GNL3; GON7; GPBP1; GPN3; GPR161; GPRC5B; GPS2; GRIA4.
TFDP1 controls expression of GRIK3; GSPT1; H1-3; H2AC12; H2AZ1; H2AZ2; H2BC10; H2BC12; H3C1; H4C1; H6PD; HCN3; HECTD2; HIPK1; HIRA; HLX; HMGA1; HMGN2; HMGXB4; HNRNPA1; HNRNPA2B1; HNRNPD; HNRNPR; HNRNPUL1; HOXA9.
TFDP1 controls expression of HOXC10; HPCA; HS6ST3; HTR2C; HTR7; ID3; IL4I1; ILF3; IMPDH2; ING3; INSM1; IPO11; IPO7; IPO9; ITGA1; JADE1; JADE2; JPH1; KANSL3; KBTBD6; KBTBD7; KCNA6; KCND2; KCND3; KCNQ4.
TFDP1 controls expression of KCNS2; KDM3A; KIAA0825; KIF17; KIF1B; KLF4; KLF5; KLHDC3; KLHL35; KMT5A; KNTC1; KPNB1; KTN1; LAMTOR2; LCK; LHX5; LIG1; LMX1A; LRP8; LRRC41; LRRC56; LUC7L2; LUC7L3; MACO1; MAGI3.
TFDP1 controls expression of MAN1C1; MAP3K13; MAP3K7; MAP4K1; MAPK6; MAPKAPK2; MAPT; MARCKSL1; MAST2; MAT2A; MAZ; MCM2; MCM3 [PMID 11719808]; MCM4; MCM6; MCM7; MCM8; MCMBP; MDGA1; MEA1; MED8; MEIS2; MELK; MEPCE; MPZL1.
TFDP1 controls expression of MRPL40; MSH2; MSH5; MSI1; MTF2; MXD3; MYC [PMID 1630819, 2524830, 3045126, 3677090, 9671459, 9727977 and 19 more]; MYCBP; MYCL; MYH10; NABP2; NASP; NBPF3; NCDN; NCL; NCOA6; NDUFA11; NECTIN1; NEGR1; NELL2; NFATC2IP; NHLRC2; NIBAN1; NIPBL; NKX2-2.
TFDP1 controls expression of NOLC1; NPR3; NR6A1; NRK; NRP2; NSD3; NSUN6; NTRK1; NUFIP2; NUMA1; NUP153; NUP155; NUP62; NUTF2; ODAD3; ODR4; OLFML3; ONECUT1; ORC1 [PMID 8943353, 9778043, 10228158]; OSBPL7; OTUD7B; OVOL2; PABPC4; PAMR1; PAN2.
TFDP1 controls expression of PAPOLG; PAQR4; PATZ1; PAX6; PBRM1; PCDH7; PCGF5; PCIF1; PCLAF; PCNA [PMID 7623816, 8050359, 12782299]; PCSK1; PCSK4; PCYT2; PDS5B; PEG3; PELO; PELP1; PHC1; PHF13; PHF5A; PHYHIPL; PIAS1; PIGV; PIK3R3; PIK3R4.
TFDP1 controls expression of PIM1; PIP4K2A; PKMYT1; PKN2; PLAGL1; PLD5; PLK3; PLK4; PMEL; PNMA3; PODN; POGZ; POLA1 [PMID 7623816, 8114698, 8114719, 12748276, 15014447]; POLA2; POLD1; POLD3; POLE2; POLE4; POLH; POLR1G; POLR2A; POU2F1; POU3F1; POU4F1; PPIG.
TFDP1 controls expression of PPM1D; PPM1J; PPP1CC; PPP1R12B; PPP1R8; PPP1R9B; PPP2R5A; PPRC1; PRDM16; PRIM1; PRKACB; PRKCSH; PRKDC; PRMT3; PRMT8; PRP4K; PRPF38A; PRPS1; PRPS2; PRRC2C; PTCHD1; PTF1A; PTMA; PUF60; PUM1.
TFDP1 controls expression of PUSL1; RAB11B; RABIF; RAD51 [PMID 23954429, 24627085]; RALY; RANBP1 [PMID 10187822]; RASAL2; RASGEF1A; RAVER1; RBBP4 [PMID 12909625]; RBBP7; RBL1 [PMID 7791762, 17531812]; RBPJ; RCC2; RCOR2; RELT; REPS2; RET; RFC1; RGS7; RHCE; RHD; RIBC1; RLF; RMI2.
TFDP1 controls expression of RND2; RNF121; RNF19B; RNF2; RNF207; RPS19; RPS20; RPS6KA5; RRAGC; RRM2 [PMID 7623816, 15014447, 23954429]; RSBN1; RSRC2; RTBDN; RTF1; SALL1; SASS6; SCMH1; SDCCAG8; SDHAF2; SEMA5A; SEMA6A; SERBP1; SEZ6; SFMBT1; SFPQ.
TFDP1 controls expression of SIK2; SIN3A; SKIDA1; SLBP; SLC16A2; SLC25A14; SLC25A16; SLC38A1; SLC4A2; SLC6A4; SLC9A5; SLC9A7; SLCO3A1; SLITRK3; SLITRK4; SMAD6; SMC1A; SMC2; SMC3; SMC6; SMG1; SNCB; SNRNP40; SNRPD1; SNX27.
TFDP1 controls expression of SOAT1; SORBS1; SORT1; SP3; SPINK5; SPTB; SPTSSB; SREK1; SRRM1; SRSF1; SRSF2; SRSF7; SSU72; ST7L; STAG1; STAG2; STIL; STK35; STMN1; STT3B; STX5; SUMO1; SUV39H1; SUV39H2; SYNCRIP.
TFDP1 controls expression of SYNGR4; SYT11; SYT6; SZRD1; TAL1; TAOK1; TAOK2; TBC1D31; TBX3; TBX6; TFAP2E; TFAP4; THAP8; TIAM1; TIGAR; TINAGL1; TIPIN; TLCD4; TLE3; TLE4; TMEM108; TMEM131L; TMEM143; TMEM187; TMEM255A.
TFDP1 controls expression of TMEM256; TMPO; TNPO2; TOP1; TOPBP1; TPM3; TPR; TRA2B; TRIM33; TRIM39; TRIM47; TRIR; TRMT13; TRMT2A; TRMT6; TSC22D2; TXNIP; TYRO3; UBE4B; UBQLN4; UBR7; UCHL1; UFD1; UGGT1; UNG.
TFDP1 controls expression of UQCRH; UROD; USF1; USP1; USP2; USP37; USP48; USP49; UXT [PMID 12909625]; VAMP3; VCAN; VDAC2; VPS26A; WAC; WBP2NL; WDR62; WEE1; WNT9A; XPO5; YBX2; YTHDC1; YTHDF2; YWHAQ; YY1AP1; ZBTB25.
TFDP1 controls expression of ZBTB4; ZBTB48; ZBTB8OS; ZCCHC17; ZCCHC8; ZCWPW1; ZDHHC17; ZFYVE9; ZIM2; ZMYM2; ZMYM4; ZNF281; ZNF32; ZNF362; ZNF367; ZNF503; ZNF524; ZNF565; ZNF644; ZNF687; ZSWIM9.